# regulation of osteoclast differentiation

Organism: Homo sapiens
Source: Harmonizome dataset GO Biological Process Annotations 2015
Set type: biological process

Any process that modulates the frequency, rate or extent of osteoclast differentiation. (Gene Ontology, GO_0045670)

Genes (56):
APC ASXL2 ATP6AP1 BGLAP CA2 CAMK4 CARTPT CCL3 CCR1 CEBPB CREB1 CSF1 CTNNB1 ESRRA FOS FSHB FSHR FSTL3 GNAS GPR55 GPR68 IFNG IL12B IL17A IL20
IL23A IL23R IL4 INPP4B KLF10 LILRB1 LILRB4 LOC102725035 LRRC17 LTF MAFB MITF MTOR NF1 OCSTAMP PIK3R1 PPARGC1B PRXL2A RASSF2 SFRP1 SIGLEC15 TFE3 TLR3 TLR4 TMEM64
TNF TNFSF11 TOB2 TRAF6 TYROBP ZNF675

Link: http://amigo.geneontology.org/amigo/term/GO:0045670
